response to aluminum ion (GO:0010044)
Mus musculus, miEAA, GO Annotations indirect mature

microRNAs (2):
- mmu-miR-15a-5p
- mmu-miR-758-3p
